Organism: Rattus norvegicus
Source: Rat Genome Database disease ontology annotations
Evidence codes: IEP expression pattern; IMP mutant phenotype; ISO sequence orthology; ISS sequence or structural similarity

Genes annotated directly (127):
- Tlr9 (toll-like receptor 9): ISO from CTD PMID:15236225
- Phox2b (paired-like homeobox 2b): ISO from CTD PMID:17435756
- Ppara (peroxisome proliferator activated receptor alpha): ISO from CTD PMID:21829567
- Mir155 (microRNA 155): ISO PMID:29325325; ISO PMID:29668922; ISO PMID:30927737
- Slc22a5 (solute carrier family 22 member 5): susceptibility, ISO PMID:15107849
- Mki67 (marker of proliferation Ki-67): ISO PMID:21364546
- Tcf7 (transcription factor 7): ISO from CTD PMID:24994854
- Duox2 (dual oxidase 2): ISO PMID:19759286
- Gpx1 (glutathione peroxidase 1): ISO PMID:20186929
- Apln (apelin): ISO PMID:17391779
- Crp (C-reactive protein): ISO from CTD PMID:11339241 | severity, ISO PMID:22421709
- Nod2 (nucleotide-binding oligomerization domain containing 2): ISO from OMIM; ISO from CTD PMID:11385576; ISO from ClinVar PMID:11385576; 1 more | susceptibility, ISO PMID:11385576
- Scnn1a (sodium channel epithelial 1 subunit alpha): IEP PMID:18355814
- Thbd (thrombomodulin): ISO PMID:17557119
- Vegfa (vascular endothelial growth factor A): ISO PMID:19013462
- Ccl2 (C-C motif chemokine ligand 2): ISO from CTD PMID:21829567
- Tyk2 (tyrosine kinase 2): ISO from CTD PMID:21102463
- Actb (actin, beta): ISO from ClinVar PMID:12325076
- Abcb1a (ATP binding cassette subfamily B member 1A): susceptibility, ISO PMID:15505619
- Alox12 (arachidonate 12-lipoxygenase, 12S type): ISO PMID:7679252
- Pikfyve (phosphoinositide kinase, FYVE-type zinc finger containing): ISS from MouseDO
- Fut2 (fucosyltransferase 2): ISO from CTD PMID:21102463; ISO PMID:28167958
- Ncf4 (neutrophil cytosolic factor 4): ISO from CTD PMID:17435756
- Bglap (bone gamma-carboxyglutamate protein): ISO PMID:21482072; ISO PMID:22535626
- Nkx2-3 (NK2 homeobox 3): ISO from CTD PMID:17554261
- Tnfsf15 (TNF superfamily member 15): ISO from CTD PMID:37156999
- Mir21 (microRNA 21): ISO PMID:25144570
- Fgf7 (fibroblast growth factor 7): ISO PMID:9358773
- Atg16l1 (autophagy related 16-like 1): ISO from CTD PMID:17435756
- Nr1h4 (nuclear receptor subfamily 1, group H, member 4): ISO from CTD PMID:21829567
- Nlrp3 (NLR family, pyrin domain containing 3): ISO from CTD PMID:19098911
- Il10ra (interleukin 10 receptor subunit alpha): ISO from CTD PMID:36038634
- Lep (leptin): ISO from CTD PMID:21829567
- Fcgr2a (Fc gamma receptor 2A): susceptibility, ISO PMID:20848524
- Fmnl2 (formin-like 2): ISO from ClinVar
- Vipr1 (vasoactive intestinal peptide receptor 1): ISO PMID:17611633
- Hfe (homeostatic iron regulator): treatment, ISO PMID:27115882
- Il2ra (interleukin 2 receptor subunit alpha): ISO from CTD PMID:21102463
- Fpr2 (formyl peptide receptor 2): ISO from CTD PMID:21659618
- Mbl2 (mannose binding lectin 2): susceptibility, ISO PMID:21702710
- Ccr7 (C-C motif chemokine receptor 7): ISO from CTD PMID:36038634
- Hps4 (HPS4, biogenesis of lysosomal organelles complex 3 subunit 2): ISO from ClinVar PMID:15108212
- Aqp7 (aquaporin 7): severity, ISO PMID:15338270
- Gc (vitamin D binding protein): susceptibility, ISO PMID:21832969
- Ifng (interferon gamma): ISO from CTD PMID:21829567; ISO PMID:28070144
- RT1-Ha (RT1 class II, locus Ha): ISO PMID:12073072
- Smad3 (SMAD family member 3): ISO from CTD PMID:21102463
- Pparg (peroxisome proliferator-activated receptor gamma): ISO from CTD PMID:21829567
- F13a1 (coagulation factor XIII A1 chain): ISO PMID:7611208
- Efs (embryonal Fyn-associated substrate): ISS from MouseDO
- Tnf (tumor necrosis factor): IEP PMID:21359923; ISO from CTD PMID:10700533 | treatment, IEP PMID:22531889
- RT1-Bb (RT1 class II, locus Bb): ISO PMID:29358886
- Bpi (bactericidal/permeability-increasing protein): ISO PMID:15758620
- Gstm1 (glutathione S-transferase mu 1): ISO PMID:26604430
- Dennd1b (DENN domain containing 1B): ISO from CTD PMID:21102463
- Slc11a1 (solute carrier family 11 member 1): ISO PMID:11929588; ISO from CTD PMID:16059695; ISO PMID:16059695; 3 more
- Lrrk2 (leucine-rich repeat kinase 2): ISO PMID:21983832
- Si (sucrase-isomaltase): ISO from ClinVar PMID:25741868
- Dnmt3a (DNA methyltransferase 3 alpha): ISO from CTD PMID:21102463
- Scn5a (sodium voltage-gated channel alpha subunit 5): ISO from ClinVar PMID:17905336
- Fga (fibrinogen alpha chain): ISO PMID:19683480
- Tagap (T-cell activation RhoGTPase activating protein): ISO from CTD PMID:21102463
- Il6 (interleukin 6): ISO from OMIM; ISO from CTD PMID:10700533
- Plaur (plasminogen activator, urokinase receptor): ISO PMID:21114432
- Cd40 (CD40 molecule): ISO PMID:20133813 | susceptibility, ISO PMID:20634952
- Madcam1 (mucosal vascular addressin cell adhesion molecule 1): IMP PMID:11703369
- Ptpn2 (protein tyrosine phosphatase, non-receptor type 2): ISO from CTD PMID:17554261
- Fn1 (fibronectin 1): ISO from CTD PMID:19751734
- Ptafr (platelet-activating factor receptor): ISO from CTD PMID:36038634
- Pdlim5 (PDZ and LIM domain 5): ISO from CTD PMID:36038634
- Tnfrsf1a (TNF receptor superfamily member 1A): IEP PMID:21359923 | treatment, IEP PMID:22531889
- Kdr (kinase insert domain receptor): ISO PMID:19013462
- Atg4c (autophagy related 4C, cysteine peptidase): ISO from CTD PMID:36038634
- Ocln (occludin): ISO PMID:21748286
- Fcgr3a (Fc gamma receptor 3A): treatment, ISO PMID:14987319
- Chrna7 (cholinergic receptor nicotinic alpha 7 subunit): ISO PMID:27051591
- Mst1 (macrophage stimulating 1): ISO from CTD PMID:18438406
- Cog6 (component of oligomeric golgi complex 6): ISO from ClinVar PMID:25741868
- Ccny (cyclin Y): ISO from CTD PMID:18438405
- Scnn1b (sodium channel epithelial 1 subunit beta): IEP PMID:18355814
- Vdr (vitamin D receptor): ISO from GAD PMID:15118671
- Bach2 (BACH transcriptional regulator 2): ISO from CTD PMID:21102463
- Hgfac (HGF activator): ISO from CTD PMID:36038634
- Dock8 (dedicator of cytokinesis 8): ISO from ClinVar PMID:25167861
- Sdf2l1 (stromal cell-derived factor 2-like 1): ISO from CTD PMID:36038634
- Il21r (interleukin 21 receptor): ISO PMID:22021194
- Il10 (interleukin 10): ISO from CTD PMID:21102463; ISO PMID:29899181 | treatment, ISO PMID:11113068
- Stat3 (signal transducer and activator of transcription 3): ISO PMID:20109474; ISO PMID:22269120
- Col6a3 (collagen type VI alpha 3 chain): ISO PMID:32245981
- Icam1 (intercellular adhesion molecule 1): ISO PMID:15638228
- Gpbar1 (G protein-coupled bile acid receptor 1): ISO from CTD PMID:23566200
- Mthfr (methylenetetrahydrofolate reductase): ISO from CTD PMID:28002332
- Ugt1a1 (UDP glucuronosyltransferase family 1 member A1): ISO PMID:22398043
- Prkcq (protein kinase C, theta): ISO from ClinVar PMID:25741868
- Pgf (placental growth factor): ISO PMID:17980128
- Ptgs2 (prostaglandin-endoperoxide synthase 2): IEP PMID:21763290
- Ercc2 (ERCC excision repair 2, TFIIH core complex helicase subunit): ISO from ClinVar PMID:18510924
- Tnfrsf1b (TNF receptor superfamily member 1B): IEP PMID:21359923
- Rela (RELA proto-oncogene, NF-kB subunit): ISO from CTD PMID:36038634
- Pon1 (paraoxonase 1): ISO PMID:17664137
- Apoa4 (apolipoprotein A4): severity, ISO PMID:17206692
- Vtn (vitronectin): ISO from CTD PMID:19751734
- F2 (coagulation factor II, thrombin): ISO PMID:21593018
- Adipoq (adiponectin, C1Q and collagen domain containing): ISO PMID:16432373; ISO from CTD PMID:21829567
- Pbrm1 (polybromo 1): ISO PMID:28940253
- Jak2 (Janus kinase 2): ISO PMID:22269120
- Gstt1 (glutathione S-transferase theta 1): susceptibility, ISO PMID:17565649
- Esr2 (estrogen receptor 2): disease progression, ISO PMID:21252046
- Il23r (interleukin 23 receptor): ISO from CTD PMID:17068223 | susceptibility, ISO PMID:17068223
- Pole (DNA polymerase epsilon, catalytic subunit): ISO from ClinVar PMID:25741868
- Igf1 (insulin-like growth factor 1): ISO from CTD PMID:19751734
- RT1-Db1 (RT1 class II, locus Db1): ISO from CTD PMID:25559196
- Sell (selectin L): ISO PMID:19212205
- Ptpn22 (protein tyrosine phosphatase, non-receptor type 22): ISO PMID:18587394
- Mlh1 (mutL homolog 1): ISO from ClinVar PMID:14871975
- Irgm (immunity-related GTPase M): ISO from CTD PMID:17554261
- Prf1 (perforin 1): ISO PMID:22021194
- Dok2 (docking protein 2): ISO from CTD PMID:36038634
- Cibar2 (CBY1 interacting BAR domain containing 2): ISO from CTD PMID:17435756
- Birc3 (baculoviral IAP repeat-containing 3): ISO from ClinVar PMID:25741868
- Pon3 (paraoxonase 3): ISO PMID:17664137
- Alpi (alkaline phosphatase, intestinal): ISO PMID:22783049
- Cldn1 (claudin 1): ISO PMID:21748286
- Hspa1l (heat shock protein family A (Hsp70) member 1 like): ISO from ClinVar PMID:28126021
- Il12b (interleukin 12B): ISO from CTD PMID:18438406
- Tlr4 (toll-like receptor 4): ISO from CTD PMID:17914947
- Psmd6 (proteasome 26S subunit, non-ATPase 6): ISO from ClinVar PMID:25741868

Shown not to apply (2):
- Nod2 : no association, ISO PMID:21155887
- Slc11a1 : no association, ISO PMID:15757519; ISO PMID:17385031

Further genes annotated to more specific terms (9):
Ccr2, Ccr3, Cd80, Cyp3a9, Il17a, Itgam, P2rx7, Serpina1, Tlr2

Disease: Crohn's disease
An intestinal disease that involves inflammation located in intestine.
Identifier: DOID:8778
Synonyms: Crohn's disease of colon; Crohn's disease of large bowel; Crohn's enteritis; Crohn disease; Crohns disease; granulomatous colitis
Parent terms: is a inflammatory bowel disease
Child terms with annotated genes: ileitis (10); Pediatric Crohn's Disease (4)
